ZNF821
Homo sapiens, Harmonizome dataset Pathway Commons Protein-Protein Interactions

zinc finger protein 821. This gene encodes a protein with two C2H2 zinc finger motifs and a score-and-three (23)-amino acid peptide repeat (STPR) domain. The STPR domain of the encoded protein binds to double stranded DNA and may also contain a nuclear localization signal, suggesting that this protein interacts with chromosomal DNA. Alternatively spliced transcript variants encoding multiple isoforms have been observed for this gene. [provided by RefSeq, Jan 2011] (NCBI Entrez Gene Database, 55565)

Link: http://www.ncbi.nlm.nih.gov/gene/55565
Set type: interacting protein
Association: protein-protein associations from low-throughput or high-throughput protein-protein interaction data
Measurement: association by data aggregation

Genes (2):
- CCDC85B (coiled-coil domain containing 85B)
- LURAP1 (leucine rich adaptor protein 1)
